Gene set: PMC7299312-pgen.1008601.s013.xlsx-NUP UP All treatments-Unnamed 6
Species: Homo sapiens
Database: Enrichr library Rummagene signatures
Study: PMC7299312
Set type: gene sets mined from supplementary tables of open-access papers
Resource: https://rummagene.com/

Labelled up (42):
RORB, GPX3, MAP3K4, DKK1, LPAR1, TGFB2, THSD7A, FKBP5, CERS6, APOD, ZBTB16, GPRC5B, CPM, ABI3BP, UST, IGFBP1, NLGN4X, IRS2, GRIA1, ADCY1, PWWP3B, MEDAG, NLGN4Y, ENPP1, SORBS1,
SLC40A1, TLR4, MYOCD, PAPPA, MOB3B, MAOB, ELMO1, CRYAB, STMN2, IMPA2, OSGIN2, EFEMP1, LPL, GLUL, CORIN, THBD, DEPP1
